PMC7335061-41467 2020 17150 MOESM4 ESM.xlsx-Table S3-LIN28B Correlates LIN28B
Homo sapiens, Enrichr library Rummagene transcription factors

Study: PMC7335061
Set type: gene sets mined from supplementary tables of open-access papers
Resource: https://rummagene.com/

Genes (639):
GALNTL6, IGFBP2, ADGRB3, TPH2, ST8SIA3, TMEM200C, PSG7, HEPHL1, ZNF704, DCLK1, PURB, MTCL1, FAT3, SHROOM3, EHF, SNTN, FBN1, ERCC4, DLX4, OPCML, SLCO5A1, FAM110B, ANKAR, DTNA, HAUS8,
FEZ2, MYH10, SLC22A5, FAM47E-STBD1, AKAP6, TBC1D24, IL17RD, SMG6, ENPP1, NAV2, PTPRG, CCDC87, CALCA, PRLR, ANK2, PSG4, NRXN1, TRIM16L, FRK, RPTN, TRIO, SH3D19, CPB1, PCLO, XCR1,
MXRA7, CCSER1, CHM, BTBD19, ATP10B, GRM3, OSBPL10, ZBTB39, CDH8, DPP6, RIMS1, TBC1D30, LRTM3, TMEM26, CASQ1, IQSEC3, CNTNAP5, COL6A3, ZDHHC22, PLEKHD1, SCAI, DSPP, SLC30A8, ZDHHC14, FEM1A,
GUCY1A2, CEACAM1, PDLIM3, TMPRSS4, ITGA1, STIL, PPP1R3D, CNTLN, TTC22, CHRM3, SLC24A2, LRRTM1, USH2A, PCDHGA6, B3GALT5, CD274, SLC28A3, THSD4, BMP5, ZNF518B, COX18, EPB41L4B, NPAS2, MRTFB, SEZ6,
CATSPERT, B4GALNT2, ANKRD31, SEMA3E, FREM3, SLC35F5, DLGAP1, NALF1, RNF152, SRGAP3, SYT17, TRDMT1, SLCO1C1, SPRY3, DIPK1C, CHST6, SLC34A1, ARL13B, TRPC5, KLHL4, NEBL, FAT1, GPR135, CAMK4, MSANTD4,
CYP2B6, ACSS3, WSCD2, GPRC6A, THNSL2, KCTD16, GPT2, ST8SIA2, SRRM3, FAXC, CLDN23, VGLL3, FMO2, RANBP17, STXBP4, ACVR2B, PCBP3, SLC12A1, FRMD6, SIAH3, PCSK5, DACT3, ZNF287, TAF1L, PCYOX1L,
VTCN1, ATXN1, CCDC169, ADGRV1, STAB2, ATOH8, CDH5, FUT9, ZBTB10, PLA2G4F, SLC38A11, MIPOL1, URB1, CPLX4, ATXN1L, HECW1, PTGFR, IGFN1, LRAT, AOC2, NCOA2, GRIN2A, CCDC158, ZNF334, NRSN1,
ALKBH6, PLEKHG2, CHRM2, WDR87, MORC4, IMPG2, PRKG2, CHRNA3, WDR27, ZFYVE28, HECW2, GAN, SGMS2, COL5A2, PPARGC1B, AMER2, GCNT2, KLHL25, COLGALT2, DMD, SLC25A34, CNNM2, DUSP16, DNAJC10, AFF3,
TRIM2, FARP1, KIF24, UGT3A2, KIAA1671, TCHH, ZNF558, HS3ST1, KDM5B, FRAS1, MUC17, DNAH7, TFAP4, AKR1C3, RNF217, ZNF471, HIF3A, DSC2, TRDN, CEACAM7, ADGRG4, ACOT11, WSCD1, HMCN1, PRR32,
TRIM36, VWDE, TRIM16, GALNT13, MAGI2, ANO3, KANK1, GABRB3, HDX, MAS1, XKR4, FSIP2, EFCAB12, AK4P3, KMT2D, EGR3, TNFRSF11A, CHAMP1, SPACA6, SLC1A1, ZDHHC11, MYOCD, UNC13C, KCNK3, RPH3AL,
LHCGR, PRSS16, CSRNP3, TACC2, LRRC37A3, PHACTR3, KBTBD3, ANK3, FAT2, NOD2, KHDRBS3, TRIM7, PLCL1, EXT1, DLGAP2, PSG1, ICA1L, ZNF250, DST, HDAC9, CFAP44, NRCAM, PLEKHH2, DLEU7, GAB1,
MCM4, CEACAM5, COBLL1, SUPT3H, NOVA1, RALGPS1, NEXMIF, GRID1, LRRC37A2, SLIT3, TMEM169, PSPN, PSG8, ADH1C, CDH26, CTTNBP2, ALKAL2, PPP2R3A, PDZRN4, OR12D2, PEG3, MAPK10, GPR63, LARP6, PTPDC1,
STEAP2, LRRN2, OAS3, PRRG1, NTNG1, PLCXD3, TMPPE, TEX15, IGF2BP1, ANKEF1, MYOZ2, PEAK1, APLNR, OGG1, TG, FANCC, OMG, FAHD2B, CABLES1, LGR4, SLC1A4, DZIP1L, ARHGAP29, ZNF687, MAB21L1,
OR6K3, SLC16A12, LVRN, COL4A4, ABCA13, OR12D1, FAM13C, MYH11, AKR1C4, ALMS1, ADRA1A, MUC4, SHPRH, GSTZ1, NTRK2, CYP19A1, ZSWIM5, LIFR, ACOX2, TCERG1L, IL1R1, KIAA1958, PAX1, EFCAB5, CFH,
PKIB, SH2D4B, RAPGEF4, PODXL, PLEKHA6, DISC1, KCNC2, FAT4, PALMD, ZNF880, EYA4, KITLG, PLAG1, STPG1, XIRP2, KCNK10, GRIN3A, IL17RE, KIAA1549L, AADACL3, SLCO1A2, DKK2, ZNF831, PFKFB2, LRRC37B,
KY, ASTN1, FAM186A, TMCO5A, DNAH14, ADH1B, VSTM2A, KYNU, MTMR7, SOCS7, MSR1, ASPRV1, SYT16, CLDN1, PRUNE2, TRPC3, SV2B, LUM, RAB11FIP2, CD164L2, GARIN1A, PRRG3, ANKFN1, ZFP41, FZD3,
PRDM6, IGIP, FXYD2, GXYLT1, CHST9, DGKK, PCDHGA11, SLC41A3, RTKN2, DOCK9, SSC5D, TBC1D10A, LRCH2, PPP1R13B, CHSY3, AJAP1, GRHL2, CD276, TSPAN11, NWD2, ZFYVE26, BCORL1, PRTG, PABPC4L, SERTM2,
TMEM132B, NR4A3, MET, HLF, NPY2R, MMAA, TMEFF2, RASGRF1, PAX9, LRRN1, GPR161, COL25A1, MAL2, ALG10B, NPAS3, DYNLT2, ACVR1B, UBAP2, ZNF462, PCSK1, PLD1, FGG, FBLN7, GLI1, TESK1,
KCNQ3, SLC5A7, TCHHL1, TMEM135, DCSTAMP, MYT1L, PSG6, PIAS2, SARM1, MYLK3, PTPRO, VASH2, PON1, L3MBTL1, HELLS, CHRNB4, DAB1, SERPINA10, SLC7A14, DISP2, KCNA1, GRIK2, ZDHHC11B, ZNF449, TTN,
NKD1, TLCD2, DGKH, BEND7, PPM1E, CACNA1A, DTWD1, ELOVL2, SVOPL, MARK1, CFAP221, TMTC1, LMTK2, ZFP28, ZNF280D, ALG10, CEP128, MAN1C1, CDYL2, NLN, TEAD1, ZNF585B, KLF12, GABRB2, OPN5,
BDNF, MUC16, CHODL, KLHL11, ANKRD50, MCM9, KLK10, LRRC37A, SLC5A12, PIRT, CALN1, ZNF585A, KCNG4, TTC23L, COL28A1, SLC22A8, FEM1C, MPDZ, KSR2, FCRL5, CLRN1, IQCC, SRRM4, PCDH9, PXDN,
TNFRSF13C, SEMA3A, EEIG2, ARHGEF33, GRIP1, VWC2L, MAP3K9, FCRL3, CR2, CSMD2, SCN11A, RPS6KA5, NDN, DYNLT5, GMNC, CTXND1, APBB2, RERE, SNX33, GRIN2B, GIMAP5, ZNF623, ITPKC, PSG9, ARMCX4,
DOCK7, CLVS1, CADPS2, GREM2, IGSF10, SLC1A3, ERICH3, TULP4, GABRA3, RGS4, SEMA6A, TMEM178B, ANKRD33B, AKAP11, SPATA7, PRICKLE1, NCKAP1, A1BG, AKR1C1, BAAT, CACHD1, TDRD6, UNC45B, NME9, FAHD2A,
TFCP2L1, DNALI1, MUC19, MIER3, UBAP1L, NR1I2, RASSF6, HPCAL4, SIK2, CHST5, ADH1A, AKR1C2, ESRRG, MID1, PCDH15, CYP3A5, DRP2, SHISA7, BICD1, PSG3, INHBE, RTL9, TRPV6, FAM47E, CCDC141,
PTPRB, ESR1, UGT3A1, EDIL3, CLNK, TANC2, ZNF557, DLG2, KCND2, CSMD3, SCIN, ASPH, POMT1, LAMA4, FITM2, KIRREL3, CFTR, LMLN, NTRK3, MPPED2, OR4C6, PAPPA2, BATF2, ST18, TTC28,
NPNT, CECR2, TRPM8, HRNR, ZNF878, SMCR8, NPR3, CEACAM6, SPEF2, LRP8, CNR1, AK4, BTBD3, TAF1
